Organism: Homo sapiens
Source: Harmonizome dataset TargetScan Predicted Conserved microRNA Targets
Set type: microRNA
Association: target gene-microRNA associations predicted using conserved miRNA seed sequences
Measurement: association by computational motif search

Genes (204):
MMP28, ZNF23, MRTFB, HS3ST1, FGD6, ZNF354B, GLIS3, INTS2, NDUFAF5, FXR1, CNIH3, PCMTD1, HNRNPD, U2SURP, CPEB4, AHCTF1, QKI, DCUN1D1, HPGDS, KGD4, STK38, PLPP3, PHACTR2, SPAG9, FAXC,
SPOCK2, NPEPPS, MFSD6, THPO, ALDH18A1, PKD1L1, PGAM1, GRPEL2, NOL12, PEA15, TOP2A, PPM1A, MYT1L, SMC1A, GDAP1, TLCD2, PALS1, PPP2R5A, PPM1D, LRIF1, ALPK3, SAMD4A, XTBD1, SRL, SYNCRIP,
VTI1A, TAOK3, ZNF654, BORCS7, DCLK1, TGFB2, SCAI, EDA, SFRP1, C2orf72, ANKS1B, OLFML1, DPH5, RPP30, BEAN1, MED13L, LCLAT1, PDIK1L, ASAP3, SP1, ODF2, AMOT, LAMA4, SMARCA2, DTL,
ITPR2, PM20D2, DDTL, LRRTM2, SAMD5, TRPC5, RCAN2, PPP1CB, YTHDF3, HOMEZ, UBP1, GORAB, ATP7B, PRADC1, DCP1A, TMBIM6, RNF125, SLAIN2, KLF3, KLHDC10, RBBP6, SVIP, DNAJC10, ZHX3, BCL2L11,
ZNF780A, UBXN4, ZNF592, PCM1, BPNT2, DESI1, PI4K2A, RREB1, COG5, ACTC1, TBC1D20, SH3GLB1, C16orf82, HTR7, BDNF, MAFB, PDE1B, ZNF781, POGK, ZFC3H1, GALNT7, HAPSTR1, VASH2, CREB5, NBEA,
NEBL, RABEP1, ZNF229, REPS2, GABRA4, GPR65, ERO1B, SLC2A3, ZNF879, FOXP2, RPS6KA3, BEST3, KDM5A, PTPN14, DLG3, PNOC, CNTFR, PAK6, SLC6A6, WNT1, SLC11A2, EPB41, RBFOX1, FAM107B, SH3KBP1,
MBNL1, TBC1D15, RAPH1, CTDSPL2, TTPAL, SEPTIN3, FXR2, PPP1R15B, ZNF618, LSAMP, TMEM213, EML4, GRK3, WWC2, PDE4D, MED29, UNC13A, NOS1, ZNF674, TEAD1, BLTP3A, KCNN3, PARVA, TBL1X, CALCRL,
KPNA4, SCD, MYOCD, PRTG, CLYBL, ZBED4, ZFP91, MBD2, CSRNP3, BRWD3, ONECUT2, CNOT6L, TMOD2, PTPRT, MED1, ADAMTS5, CDH6, ELK4, TCF4, MCTS1, ADCY1, CYRIA, PCYT1B, WSCD1, PDK3,
NEMP1, NXPH3, NSL1, METTL8

Set: hsa-miR-4502
Link: http://www.targetscan.org/cgi-bin/targetscan/vert_70/targetscan.cgi?mirg=hsa-miR-4502
